Organism: Rattus norvegicus
Source: Gene Ontology annotations
Aspect: biological process
Evidence codes: IEA electronic annotation; ISO sequence orthology; ISS sequence or structural similarity

Genes annotated directly (2):
- Abca7 (ATP binding cassette subfamily A member 7): involved in, ISS; ISO
- Trem2 (triggering receptor expressed on myeloid cells 2): involved in, IEA; ISO

GO term: positive regulation of engulfment of apoptotic cell
Any process that activates or increases the frequency, rate or extent of engulfment of apoptotic cell.
Identifier: GO:1901076
Synonyms: positive regulation of engulfment of apoptotic cell corpse; positive regulation of engulfment of cell corpse; up regulation of engulfment of apoptotic cell; up regulation of engulfment of apoptotic cell corpse; up regulation of engulfment of cell corpse; up-regulation of engulfment of apoptotic cell
Parent terms: is a positive regulation of phagocytosis, engulfment; is a regulation of engulfment of apoptotic cell; is a positive regulation of apoptotic cell clearance
Regulates: positively regulates engulfment of apoptotic cell
